Gene list: Hepatitis C virus (isolate 6a33) putative p7 protein
Species: Homo sapiens
Database: Enrichr library Virus-Host PPI P-HIPSTer 2020
Set type: human proteins that interact, or are predicted to interact, with a virus or viral protein
Resource: http://phipster.org/

Genes (34):
- APOA1 (apolipoprotein A1)
- PTK2 (protein tyrosine kinase 2)
- HSPA8 (heat shock protein family A (Hsp70) member 8)
- SH3GL2 (SH3 domain containing GRB2 like 2, endophilin A1)
- CUL3 (cullin 3)
- VARS1 (valyl-tRNA synthetase 1)
- SRC (SRC proto-oncogene, non-receptor tyrosine kinase)
- GRB2 (growth factor receptor bound protein 2)
- RAD23B (RAD23 nucleotide excision repair protein B)
- MEIS1 (Meis homeobox 1)
- STAT1 (signal transducer and activator of transcription 1)
- STAT3 (signal transducer and activator of transcription 3)
- STX1B (syntaxin 1B)
- KALRN (kalirin RhoGEF kinase)
- DYNC1H1 (dynein cytoplasmic 1 heavy chain 1)
- EZR (ezrin)
- BAG3 (BAG cochaperone 3)
- YWHAQ (tyrosine 3-monooxygenase/tryptophan 5-monooxygenase activation protein theta)
- CD8A (CD8 subunit alpha)
- MSN (moesin)
- HSPA5 (heat shock protein family A (Hsp70) member 5)
- CTNNB1 (catenin beta 1)
- YWHAE (tyrosine 3-monooxygenase/tryptophan 5-monooxygenase activation protein epsilon)
- HSPA4 (heat shock protein family A (Hsp70) member 4)
- TRIM28 (tripartite motif containing 28)
- EP300 (EP300 lysine acetyltransferase)
- MEIS3 (Meis homeobox 3)
- DST (dystonin)
- RPRD1B (regulation of nuclear pre-mRNA domain containing 1B)
- YWHAZ (tyrosine 3-monooxygenase/tryptophan 5-monooxygenase activation protein zeta)
- ESR1 (estrogen receptor 1)
- TLN1 (talin 1)
- APP (amyloid beta precursor protein)
- MEIS3P1 (Meis homeobox 3 pseudogene 1)
